Organism: Rattus norvegicus
Source: miEAA, miRWalk GO mature

microRNAs (1):
rno-miR-206-3p

microRNA set: GO0046785 microtubule polymerization
